Gene list: mir939
Organism: Homo sapiens
Source: Harmonizome dataset GeneRIF Biological Term Annotations
Set type: biological term
Association: gene-biological term associations from literature-supported statements describing functions of genes
Measurement: association by literature curation
microRNA 939. microRNAs (miRNAs) are short (20-24 nt) non-coding RNAs that are involved in post-transcriptional regulation of gene expression in multicellular organisms by affecting both the stability and translation of mRNAs. miRNAs are transcribed by RNA polymerase II as part of capped and polyadenylated primary transcripts (pri-miRNAs) that can be either protein-coding or non-coding. The primary transcript is cleaved by the Drosha ribonuclease III enzyme to produce an approximately 70-nt stem-loop precursor miRNA (pre-miRNA), which is further cleaved by the cytoplasmic Dicer ribonuclease to generate the mature miRNA and antisense miRNA star (miRNA*) products. The mature miRNA is incorporated into a RNA-induced silencing complex (RISC), which recognizes target mRNAs through imperfect base pairing with the miRNA and most commonly results in translational inhibition or destabilization of the target mRNA. The RefSeq represents the predicted microRNA stem-loop. [provided by RefSeq, Sep 2009] (NCBI Entrez Gene Database, 100126351)

Genes (2):
MIR939 NOS2
